Organism: Schizosaccharomyces pombe
Source: PomBase single-locus phenotype annotations

Genes whose perturbation gives this phenotype (1):
- php4 (CCAAT-binding factor complex repressor Php4): php4-delta71-149 (partial_amino_acid_deletion, Not assayed or wild type, Western blot assay) PMID:38272226; php4-delta5-56 (partial_amino_acid_deletion, Not assayed or wild type, Western blot assay) PMID:38272226

Phenotype: normal protein level during stationary phase
A cell phenotype in which the amount of protein measured in a cell is normal (i.e. indistinguishable from wild type), during stationary phase. Total protein or a specific protein may be affected.
Identifier: FYPO:0007952
Parent terms: is a normal protein level
